Relations of Homo sapiens ZNF287 in MSigDB transcription factor motif sets, through Pathway Commons

ZNF287 has its expression controlled by NRF1; PAX4.